GMEB2 (glucocorticoid modulatory element binding protein 2)
Homo sapiens, ChEA3 tissue library, brain

Content: genes co-expressed with the factor in samples of this tissue

Co-expressed genes (300):
KLK15 RP4-659I19.1 IGHV3-38 RP11-713P14.1 RP4-539M6.18 C2orf69P1 OPTC IGHEP2 LMNTD2 ATXN2L U2AF2 KHSRP MOCS1P1 FSCN1 GNAI2 EEF2 HNRNPUL1 TRIM28 GZMK BOP1 NT5DC4 SURF4 PRRC2A BP-2168N6.1 APH1A
PRKCSH RP11-219H23.1 H1-10 LMF2 ZNF865 PTBP1 UBTF SF3A2 ARHGDIA SF1 FASN ACTN4 SCRIB SEPTIN9 HSF4 RPL23AP10 ABHD17A PLXNB2 EIF4G1 FBRS GNB2 LLGL1 ZYX TSSK5P LMNB2
DAPK3 CTSE CDK16 SCAF1 EIF4H TNRC18 UPF1 MAZ CHMP1A AP3D1 AP2A2 STRN4 RNF167 EBLN2 VCP TP53I13 CNOT12 TTYH3 FADS2 GANAB PSMD3 POLR2A NACC1 SEC61A1 PCNX3
DVL1 VARS1 FZR1 SMG5 MAF1 BCL2L1 HSF1 PAQR9 LZTS2 GIPC1 AKT1 SREBF2 CFL1 HDLBP P4HB TPD52L2 ARFGAP1 SLC4A2 FUS VPS4A SCYL1 NOTCH3 PKN1 TRAF7 CLPTM1
HDGF KDM5C RAB1B BAG6 INTS1 PFN1 AGRN EIF5A CLUH ZNF76 NELFB MEN1 BAHCC1 NDST1 TLN1 FLNA SMARCA4 SND1 CDC37 CHTF8 ERF NDOR1 GCN1 HMGN1P4 TNFRSF1A
PPAN-P2RY11 SH3GL1 SRRM2 TEKTIP1 PRAG1 RAVER1 USP5 MTA1 CAPNS1 SUPT5H REPIN1 IRF2BP1 MLLT1 ANTXRL SAP18P1 CIC TMEM132A RPL8 RALY NUCB1 TTYH1 SF3A1 SBF1 MCL1 ADAM15
ZDHHC8 CSRNP1 BCL9L PRPF19 PCBP4 UBA1 TBC1D16 TRPC4AP HS6ST1 MOGS HNRNPL CTSD YKT6 PLXNA1 GOLGA2P7 RABL6 SZRD1 ZNF787 SLC6A8 DGCR2 BTBD2 TRIM25 SDF4 WDR1 SLC25A39
GPAA1 PYCR1 NHLRC1 BSG ESS2 RAB5C MFGE8 SLC75A1 ARF1 EIF4A1 CUEDC1 NECTIN1 MAPKAPK2 DBN1 CD151 PPDPF ATAD3A MAP2K2 ATN1 ABL1 OAZ1 RP11-12K11.1 SLC7A5 CHD4 ZDHHC1
CDC34 ZC3H7B CAPN1 RIC8A KIRREL1 ARHGEF18 CDC42EP4 SERPINH1 GALNT2 ELK1 GRAMD1A RPN1 PLEC SMO MGAT4B CALR LAMA5 LCAT H1-3 SBNO2 TMEM94 LRP3 PIEZO1 UBE2I TSPAN4
CCAR2 ISY1-RAB43 SLC52A2 PTMS KDELR1 GNB1 ANAPC2 PRKACA B4GALNT4 SRRT FKBP10 ITPR3 TFE3 GRN DOT1L FAAP100 OBSL1 ZNF646 RP11-216L13.21 SCARF2 SEC16A RNF187 SNRNP70 FLNB CRTC2
TRAF4 SGTA MARCKSL1 HMGN1P3 CARM1 GJD3 DAG1 REXO1 NAPRT SCN5A ACADVL LASP1 DCAF15 MEGF8 BCAR1 ZNF219 PTPN23 AC093166.1 PLCG1 TESK1 TMEM259 ARHGAP33 SLC2A4RG ATG4B ILF3
ARF5 HMGA1 SLC39A7 AP2A1 RP1-131F15.2 EHD1 UBE2M SLC7A1 NIBAN2 PHC2 RNF40 MLF2 CIRBP RPL4 LRRC4B GNAS NOTCH1 WDR6 CERS2 RHOT2 PRR12 SLC38A10 ULK1 CFAP58 SELENON
